Organism: Homo sapiens
Source: Harmonizome dataset HMDB Metabolites of Enzymes
Set type: metabolite
Association: protein-metabolite associations by manual literature curation
Measurement: association by literature curation

Genes (30):
- P4HB (prolyl 4-hydroxylase subunit beta)
- LIPF (lipase F, gastric type)
- PNLIP (pancreatic lipase)
- MTTP (microsomal triglyceride transfer protein)
- MGLL (monoglyceride lipase)
- CPT1A (carnitine palmitoyltransferase 1A)
- PLB1 (phospholipase B1)
- MOGAT2 (monoacylglycerol O-acyltransferase 2)
- LIPC (lipase C, hepatic type)
- APOC2 (apolipoprotein C2)
- PNPLA4 (patatin like domain 4, phospholipase and triacylglycerol lipase)
- DGAT1 (diacylglycerol O-acyltransferase 1)
- CPT2 (carnitine palmitoyltransferase 2)
- PNLIPRP3 (pancreatic lipase related protein 3)
- LIPE (lipase E, hormone sensitive type)
- CPT1B (carnitine palmitoyltransferase 1B)
- GPAT3 (glycerol-3-phosphate acyltransferase 3)
- MOGAT1 (monoacylglycerol O-acyltransferase 1)
- PNLIPRP1 (pancreatic lipase related protein 1)
- PNPLA3 (patatin like domain 3, 1-acylglycerol-3-phosphate O-acyltransferase)
- LIPA (lipase A, lysosomal acid type)
- LPL (lipoprotein lipase)
- MOGAT3 (monoacylglycerol O-acyltransferase 3)
- PNLIPRP2 (pancreatic lipase related protein 2 (gene/pseudogene))
- PNPLA2 (patatin like domain 2, triacylglycerol lipase)
- CEL (carboxyl ester lipase)
- DGAT2 (diacylglycerol O-acyltransferase 2)
- CES1 (carboxylesterase 1)
- PLIN4 (perilipin 4)
- LIPG (lipase G, endothelial type)

Gene set: TG(18:1(9Z)/18:1(9Z)/18:2(9Z,12Z))[iso3]
Link: http://www.hmdb.ca/metabolites/HMDB05455
